# negative regulation of double-stranded telomeric DNA binding (GO:1905768)

Organism: Mus musculus
Source: miEAA, GO Annotations indirect mature

microRNAs (15):
mmu-miR-3474, mmu-miR-302b-3p, mmu-miR-3110-5p, mmu-miR-105, mmu-miR-1971, mmu-miR-295-3p, mmu-miR-5127, mmu-miR-5125, mmu-miR-302a-3p, mmu-miR-150-5p, mmu-miR-3113-5p, mmu-miR-302d-3p, mmu-miR-291a-3p, mmu-miR-1981-5p, mmu-miR-294-3p
